Organism: Drosophila melanogaster
Source: Gene Ontology annotations
Aspect: biological process
Evidence codes: IEA electronic annotation

Genes annotated directly (3):
- CG3902 (uncharacterized protein): involved in, IEA
- Hacl (2-hydroxyacyl-CoA lyase): involved in, IEA
- v (vermilion): involved in, IEA

Further genes annotated to more specific terms (125):
- Abcd1 (ATP binding cassette subfamily D member 1)
- Abcd3 (ATP binding cassette subfamily D member 3)
- Acadvl (Acyl-CoA dehydrogenase very long chain)
- Acat1 (Acetyl-CoA acetyltransferase 1)
- ACOX1 (acyl-CoA oxidase 1)
- Acox3 (Acyl-CoA oxidase 3)
- Acox57D-d (acyl-Coenzyme A oxidase at 57D distal)
- Acox57D-p (acyl-Coenzyme A oxidase at 57D proximal)
- Acsf3 (Acyl-CoA synthetase family member 3)
- Agxt (Alanine-glyoxylate aminotransferase)
- Akr1B (Aldo-keto reductase 1B)
- Aldh7A1 (Aldehyde dehydrogenase 7 family member A1)
- Amacr (Alpha-methylacyl-CoA racemase)
- Arc42 (Activator-recruited cofactor subunit 42)
- arg (arginase)
- bb8 (big bubble 8)
- Bcat (Branched chain amino acid transaminase)
- BckdhA (Branched chain keto acid dehydrogenase E1 subunit alpha)
- BckdhB (Branched chain keto acid dehydrogenase E1 subunit beta)
- cd (cardinal)
- CG10184 (uncharacterized protein)
- CG11241 (uncharacterized protein)
- CG11601 (uncharacterized protein)
- CG13334 (uncharacterized protein)
- CG1440 (uncharacterized protein)
- CG15093 (uncharacterized protein)
- CG1544 (uncharacterized protein)
- CG1640 (uncharacterized protein)
- CG17065 (uncharacterized protein)
- CG17544 (uncharacterized protein)
- CG17597 (uncharacterized protein)
- CG17896 (uncharacterized protein)
- CG31673 (uncharacterized protein)
- CG3625 (uncharacterized protein)
- CG3699 (uncharacterized protein)
- CG3961 (uncharacterized protein)
- CG3999 (uncharacterized protein)
- CG4586 (uncharacterized protein)
- CG4592 (uncharacterized protein)
- CG4594 (uncharacterized protein)
- CG4598 (uncharacterized protein)
- CG4860 (uncharacterized protein)
- CG5112 (uncharacterized protein)
- CG5191 (uncharacterized protein)
- CG5214 (uncharacterized protein)
- CG5265 (uncharacterized protein)
- CG5493 (uncharacterized protein)
- CG5805 (uncharacterized protein)
- CG6149 (uncharacterized protein)
- CG6415 (uncharacterized protein)
- CG6638 (uncharacterized protein)
- CG7322 (uncharacterized protein)
- CG7860 (uncharacterized protein)
- CG7900 (uncharacterized protein)
- CG7910 (uncharacterized protein)
- CG8665 (uncharacterized protein)
- CG8778 (uncharacterized protein)
- CG8839 (uncharacterized protein)
- CG9547 (uncharacterized protein)
- CG9577 (uncharacterized protein)
- cn (cinnabar)
- CPT2 (Carnitine palmitoyltransferase 2)
- CRAT (Carnitine O-Acetyl-Transferase)
- CROT (Carnitine O-octanoyltransferase)
- Daao1 (D-amino acid oxidase 1)
- Daao2 (D-amino acid oxidase 2)
- Dbct (Dihydrolipoamide branched chain transacylase E2)
- Dci (Dodecenoyl-CoA delta-isomerase)
- Dld
- Echs1 (Enoyl-CoA hydratase, short chain 1)
- Egm (Enigma)
- Etf-QO (Electron transfer flavoprotein-ubiquinone oxidoreductase)
- Etfb (Electron transfer flavoprotein beta subunit)
- Faa (Fumarylacetoacetase)
- Gabat (gamma-aminobutyric acid transaminase)
- Gad1 (Glutamic acid decarboxylase 1)
- Gcat (Glycine C-acetyltransferase)
- Gdh (Glutamate dehydrogenase)
- GLS (Glutaminase)
- Got1 (Glutamate oxaloacetate transaminase 1)
- Got2 (Glutamate oxaloacetate transaminase 2)
- Gs1 (Glutamine synthetase 1)
- Gs2 (Glutamine synthetase 2)
- GstZ1 (Glutathione S transferase Z1)
- GstZ2 (Glutathione S transferase Z2)
- Had1 (beta Hydroxy acid dehydrogenase 1)
- Had2 (beta Hydroxy acid dehydrogenase 2)
- Hdc (Histidine decarboxylase)
- hgo (homogentisate 1,2-dioxygenase)
- Hibch (3-hydroxyisobutyryl-CoA hydrolase)
- Hmgcl (3-Hydroxymethyl-3-methylglutaryl-CoA lyase)
- Hn (Henna)
- Hpd (4-hydroxyphenylpyruvate dioxygenase)
- Hydr1 (alpha/beta hydrolase 1)
- Hydr2 (alpha/beta hydrolase2)
- KFase (Kynurenine formamidase)
- Ldh (Lactate dehydrogenase)
- LKRSDH (Lysine ketoglutarate reductase/saccharopine dehydrogenase)
- Lpin (Lipin)
- Mcad (Medium-chain acyl-CoA dehydrogenase)
- Mccc1 (Methylcrotonoyl-CoA carboxylase 1)
- Mccc2 (Methylcrotonoyl-CoA carboxylase 2)
- Mfe2 (peroxisomal Multifunctional enzyme type 2)
- Mtpalpha (Mitochondrial trifunctional protein alpha subunit)
- Mtpbeta (Mitochondrial trifunctional protein beta subunit)
- Nos (Nitric oxide synthase)
- Oat (Ornithine aminotransferase precursor)
- Oscillin (oscillin)
- P5CDh1 (delta-1-Pyrroline-5-carboxylate dehydrogenase 1)
- P5CDh2 (delta-1-Pyrroline-5-carboxylate dehydrogenase 2)
- Pex10 (Peroxin 10)
- Pex16 (Peroxin 16)
- ppl (pumpless)
- ScpX (Sterol carrier protein X-related thiolase)
- scu (scully)
- Shmt (Serine hydroxymethyl transferase)
- slgA (sluggish A)
- Sodh1 (Sorbitol dehydrogenase 1)
- Srr (Serine racemase)
- Ssadh (Succinic semialdehyde dehydrogenase)
- Tat (Tyrosine aminotransferase)
- Tdh (L-threonine dehydrogenase)
- wal (walrus)
- whd (withered)
- yip2 (yippee interacting protein 2)

GO term: carboxylic acid catabolic process
The chemical reactions and pathways resulting in the breakdown of carboxylic acids, any organic acid containing one or more carboxyl (-COOH) groups.
Identifier: GO:0046395
Synonyms: carboxylic acid breakdown; carboxylic acid catabolism; carboxylic acid degradation
Parent terms: is a carboxylic acid metabolic process; is a small molecule catabolic process
Child terms with annotated genes: sulfur amino acid catabolic process (2); aromatic amino acid catabolic process (12); branched-chain amino acid catabolic process (18); N-acetylneuraminate catabolic process (2); dicarboxylic acid catabolic process (9); monocarboxylic acid catabolic process (64); proteinogenic amino acid catabolic process (60); non-proteinogenic amino acid catabolic process (5)
